negative regulation of B cell apoptotic process (GO:0002903)
Rattus norvegicus, miEAA, GO Annotations indirect mature

microRNAs (4):
- rno-miR-1-3p
- rno-miR-15b-5p
- rno-miR-16-5p
- rno-miR-34a-5p
